# Esophagitis

Organism: Homo sapiens
Source: DisGeNET, all sources
Class: Disease or Syndrome

Score 0.3 or more (3):
SOD2, PGA5, TRPV1

Score 0.1 to 0.3 (20):
ATP7A CDKN1A CDKN1B CDKN2B CDKN2C GLRA1 GLRB MEN1 PGM3 PSPH RPL11 TCF4 SLC6A5 ADAMTS2 GPHN PHGDH FERMT1 SLC2A10 ATAD1 CARMIL2

Score below 0.1, mostly text-mined (82):
PTGS2, IL1B, MT-CO2, MTCO2P12, IL6, CCL26, ATP12A, ATP4A, CDX2, CYP2C19, FUT3, IL1RN, TNF, TP53, NPNT, ALPP, ARSA, ATHS, CALCA, CALCR, CALR, CASP1, CASP3, NQO1, EDN1,
EGF, EGFR, EPAS1, FGF9, GABPA, GSTP1, HLA-DMA, HES1, IL1A, IL1R1, CXCL8, IL10, IL13, IL18, MT-CO1, NFE2L2, NOTCH1, PLA2G1B, PLCL1, POU5F1, PRKCA, PTGS1, RPS6KB2, S100A8, CCL11,
SEL1L, SLC6A8, SLC19A1, SLPI, SMO, SOX2, TGFB1, TLR2, TLR3, YWHAZ, SCLC1, ADAM12, DEGS1, ADAM9, NR1H4, POSTN, CCL27, DKK1, ATRNL1, DKK4, PDLIM3, PLCE1, NAT10, NOX5, ASRGL1,
PDCD1LG2, ADGRV1, PLB1, MIR215, MIR223, POU5F1P3, POU5F1P4

UMLS: C0014868
